Disease: Polydactyly of a biphalangeal thumb and/or hallux
Species: Homo sapiens
Database: Orphanet rare diseases and associated genes
Description: A rare non-syndromic limb malformation characterized by the duplication of one or more skeletal components of a biphalangeal thumb and/or hallux. Hands are preferentially affected (in bilateral), and the right hand is more commonly involved than the left. Hallux duplication may present concomitantly to, or independently of thumb polydactyly and is predominantly unilateral right.
Identifier: ORPHA:93339
Parent terms: is a Non-syndromic preaxial polydactyly

Associated genes (1):
- GLI1 (GLI family zinc finger 1): disease-causing germline mutation(s), PMID:30620395
